Organism: Homo sapiens
Source: DisGeNET, all sources
Class: Disease or Syndrome

Score 0.3 or more (8):
- CRX (cone-rod homeobox)
- IMPDH1 (inosine monophosphate dehydrogenase 1)
- RPE65 (retinoid isomerohydrolase RPE65)
- LRAT (lecithin retinol acyltransferase)
- CRB1 (crumbs cell polarity complex component 1)
- SPATA7 (spermatogenesis associated 7)
- RPGRIP1 (RPGR interacting protein 1)
- NMNAT1 (nicotinamide nucleotide adenylyltransferase 1)

Disease: Congenital Amaurosis of Retinal Origin
UMLS: C3540662
